# dipeptide transmembrane transport from lysosomal lumen to cytosol

Organism: Bos taurus
Source: Gene Ontology annotations
Aspect: biological process
Evidence codes: ISS sequence or structural similarity

The directed movement of dipeptide from the lysosomal lumen across the lysosomal membrane and into the cytosol.

Genes annotated directly (1):
- MFSD1 (major facilitator superfamily domain containing 1): involved in, ISS

Identifier: GO:0141204
Synonyms: dipeptide export from lysosomal lumen; dipeptide export from lysosome; transmembrane dipeptide transport from lysosomal lumen to cytosol
Parent terms: is a peptide transport; is a transmembrane transport from lysosomal lumen to cytosol
